Relations of Homo sapiens GDPGP1 in curated interaction databases, through Pathway Commons

GDPGP1 interacts with ADNP2 (BioGRID) [PMID 33961781]; BPNT1 (BioGRID) [PMID 26344197]; CKS1B (BioGRID) [PMID 26344197]; CNDP2 (BioGRID) [PMID 26344197]; CRKL (BioGRID) [PMID 33961781]; ELAVL1 (BioGRID) [PMID 19322201]; GAPDH (BioGRID) [PMID 26344197]; HDDC3 (BioGRID) [PMID 26344197]; LHPP (BioGRID) [PMID 26344197]; PHGDH (BioGRID) [PMID 26344197]; PHPT1 (BioGRID) [PMID 26344197]; PRKN (BioGRID) [PMID 35256949]; SELENOW (BioGRID) [PMID 35831314]; STX17 (BioGRID) [PMID 35831314]; TBCA (BioGRID) [PMID 26344197]; URM1 (BioGRID) [PMID 26344197].